Factor: Nipped-B (part 1 of 2)
Species: Drosophila melanogaster
Database: GTRD 18.06
Method: at least one ChIP-seq meta-cluster of the factor in the promoter, -1000 to +100 bp from the transcription start site

Bound genes (6267):
rogdi, FBgn0037010, Dad, Ssdp, CG9346, Blos4, CG11686, CG3625, CG14855, CG13901, Nurf-38, grau, CG17600, Prosalpha6, Top1, CG17839, garz, PGAP1, mspo, CG1492, Epp, ttm50, spz3, cact, CG7430,
CG2211, fus, CG12713, Vps29, wapl, mh, Arl2, CG6425, elgi, CG17683, snoRNA:lola-b, CG15027, lncRNA:CR45637, CG34136, RpS18, CG3880, cv-c, endos, Incenp, rhea, snoRNA:M, Kyat, pns, spn-B, CG33523,
CG7536, CG12576, CG1636, wfs1, CG30109, FucTB, disco-r, Cdep, CG14322, CG6700, Klp31E, CG14636, MED27, Spn42Da, snoRNA:CG43051-a, asrij, mRpS6, Sec23, CG34308, CG17378, CG31460, Top2, Ptpa, Ptp4E, psq,
CG14864, wls, snoRNA:Me28S-C3420a, CG17712, pygo, lncRNA:CR44024, Sc2, snRNA:U12, Tgi, msl-3, mrva, lncRNA:CR43498, CG4882, CG33169, CG13982, PGRP-LE, vsg, Ppa, Imp, CG32182, pico, mRpL10, CG14693, CG42542, Ptp69D,
Hsp22, CG33679, lncRNA:CR46258, CG33144, asRNA:CR45121, snRNA:U1:95Ca, Ggamma1, FBgn0039177, Bem46, CG4768, CG16989, Bruce, CG14982, MICU3, CG43980, lncRNA:CR44458, CG17490, Mgat3, lncRNA:CR45994, dikar, Tti1, Bet1, ltl, Rbfox1, CG3355,
MFS14, GCS2beta, ssp3, snoRNA:Me28S-G3081a, CG1620, CG9406, lncRNA:CR44870, Cyp310a1, asRNA:CR43257, Rcd4, Chd64, CG12567, mfrn, CG8531, CycG, Cbp20, CycE, Strip, slo, Hsl, Frl, DCTN1-p150, Tspo, CG1542, CG42724,
Cat, Mef2, Z600, M1BP, Spn, CG16935, CG4751, hiw, pic, wun, CG6465, Zmynd8, nsl1, csw, CG6236, Vps24, GC1, hrm, Cox11, CG8526, snoRNA:Psi28S-3327a, CG9727, CG9265, CG32409, CG30269,
EMC3, ft, Sf3a1, Megf8, Arp1, snoRNA:U49:66Db, CG40191, Gr63a, oxt, Daao1, Cad74A, CG33090, Herc4, vig, mia, snoRNA:Me18S-A469, SP1173, lncRNA:CR45660, CG34396, Thor, Unc-76, Pits, Svil, Pmm2, tRNA:Pro-CGG-2-3,
lark, Scgalpha, CG13284, simj, superdeath, Dup99B, Mocs1, CG9062, MED25, CG7149, Chpf, STUB1, CG3829, CG5953, ash2, lncRNA:CR44733, CG10171, crq, Gapdh1, GrlHz, lncRNA:CR46036, Tapdelta, Bub1, CSN7, RpL35A,
Cpr62Bb, CG32262, CG2930, ckn, gammaCOP, Zip99C, lncRNA:CR45717, Akr1B, cuff, kibra, Lamtor5, lncRNA:CR44917, snoRNA:SC35-a, CG6333, bys, snoRNA:Me18S-C1968, CG5112, Muted, l(3)neo38, lncRNA:CR45378, CG12321, qkr54B, CG6066, CG3071, ZnT86D,
ND-B14.5A, Drep1, lin, Mocs2A, CG9030, TP53INP, tRNA:Trp-CCA-2-3, CG12213, klar, CG14220, CG5043, CG7724, vvl, Toll-7, tRNA:iMet-CAT-1-2, Rtel1, upSET, Agpat2, Wbp2, CG31637, Scsalpha1, vri, CG12849, lncRNA:CR32111, CG5861,
Det, alt, Ogdh, fiz, ChLD3, chn, Kul, ftz-f1, l(2)gd1, pit, cue, Cont, CG30289, CG31021, CG5080, CG9356, lncRNA:CR46085, Fatp3, lncRNA:CR44773, Spn88Ea, Nnf1a, p, VhaAC45, RpL17, His3:CG33866,
pst, Dci, Orai, Pgant1, ovo, gny, Tsp42Ed, lncRNA:CR43883, PolD1, Sps1, Paf-AHalpha, PCB, CG11257, Sec61alpha, Cks30A, I-2, MsrA, CG7728, CG42813, Ir94f, CG17834, SMC2, Sf3b6, CG31678, lncRNA:CR44831,
RpL6, Grip84, crb, Dlc90F, mas, bmm, CG8516, Shawn, al, Non2, CG42371, vkg, Ugt316A1, Ror, phr6-4, CG14829, Pmi, Dcr-1, Nup93-2, hpRNA:CR18854, CG7484, Impbeta11, CG14043, CG12581, AnxB9,
CG4199, Adk3, MED22, nanos, tRNA:Ser-AGA-2-4, mgl, Edc3, FBgn0037636, Bug22, CG17328, Gpdh1, CG14183, Mp, CG13868, MED16, CG14441, FBgn0036660, CG15601, RpS3A, shf, Suv3, Hus1-like, bowl, RpL29, Hacl,
CG30156, CAP, mim, Mondo, ema, CG5653, Syx18, tara, Noa36, zf30C, RpL37A, Usp10, eff, Hers, CG5555, CG15483, svr, Drat, mRpL18, RpL41, CG10336, CG4267, beg, MED31, CG4949,
Rpt4, Srp54k, l(3)05822, ClpP, mRpL47, sima, BuGZ, Der-1, lncRNA:CR44830, fz2, SCAR, lncRNA:CR43626, CG8093, CG3437, Nup214, Fkbp39, Tis11, Pgk, CG4496, l(1)G0020, FBgn0262511, snoRNA:Psi28S-2562, pasi2, c12.2, lama,
Hsp27, FBgn0036999, nej, CG12851, NHP2, eRF3, CG7182, Mur89F, G9a, Nup153, Psc, retm, CG12159, Pvf1, p53, Mst36Fa, CG4238, CG9795, CG6724, Tnpo-SR, snoRNA:Psi28S-1175a, alpha-Man-IIb, lncRNA:CR46090, pzg, Patronin,
CG4455, Adck1, tamo, dco, Gmap, Chsy, asRNA:CR44843, Tsp5D, CG10859, CG43366, UQCR-6.4, CG13603, CG3662, Zfrp8, JTBR, Pi3K68D, ics, CG10576, Dpm3, CG11825, Tsp39D, cta, CG34417, Lamtor4, CG3061,
CG33791, flw, Sod3, Uhg5, FBgn0263740, CG43389, Tif-IA, Ent1, ncd, scaRNA:MeU5-C46, Caf1-105, mir-3641, Pif1A, ppk, IntS6, Hnf4, mRpS22, dap, ND-B18, Tango14, Src64B, asRNA:CR46262, ihog, Anp, Smg5,
mir-4957, GstD1, CG10321, Tpr2, ps, CG5455, CG12054, CG3008, Def, sina, ey, lectin-22C, sno, CG15386, Orct2, CG12984, tsr, Tpt, CG14130, EMC7, Cchl, Nep1, tgo, Fbxl7, gammaTub37C,
Rpp20, Cdc37, Fmo-2, CR46150, Sxl, CG8372, Dr, CG15814, CG13623, SmD2, tRNA:Leu-AAG-1-3, CG14434, CG13023, CG7744, ATPsynB, CG17841, Tet, FBgn0015393, bs, AlkB, Taf6, CG11504, Doc2, nopo, Grip91,
FBgn0267912, tRNA:Trp-CCA-1-2, CG34386, Nup54, CG30394, FBgn0035987, Notum, His3.3B, CG9801, CG10947, tRNA:Ala-AGC-2-8, Alas, CG13933, bip1, CG30323, Sfmbt, Mkrn1, CG3281, del, sktl, CG5326, MTF-1, FBgn0039959, GlcAT-P, Sfxn2,
CG42360, Jarid2, NijA, CG4615, Su(var)2-10, CG3847, Vps2, CG6607, aop, CG6511, E23, p47, Antp, CycY, RpS5a, FBgn0003328, CG2310, CG11537, Nubpl, Vha68-1, CG2617, lncRNA:CR42794, serp, Atat, Lac,
CG15117, Lrt, Nup75, CG7332, CG5510, su(w[a]), CG7029, CG6044, lectin-28C, abo, CG17327, CG7173, lncRNA:CR44966, Papss, Skp2, CG15375, Mekk1, bi, mamo, asRNA:CR43467, Cad87A, FBgn0261353, Tmtc3, Pomp, beta-PheRS,
Mgat1, Sur-8, CG5126, smg, CG9300, HemK1, CG5021, SpdS, E2f2, MED20, SPoCk, asRNA:CR45518, wb, Vha68-2, cpo, Art8, Snx16, san, asRNA:CR45008, snoRNA:Or-CD11a, CG15484, CG10931, sncRNA:CR43701, CG31381, Pex16,
Tasp1, REPTOR-BP, MESR4, Rpt5, LysRS, Max, Karybeta3, Lcp9, lbm, CG10151, CG5966, pcm, Nt5a, CG12128, CG1092, CG33111, mus301, Ankle2, Gbp2, Nthl1, Ttc7, edl, snoRNA:Me18S-C1366, CG8679, NSD,
MCTS1, Nepl20, Cdc14, CG13585, rod, pes, lncRNA:CR44726, cni, Root, CG7130, CG17786, CG14610, sqz, Roe1, CG9436, Ppox, tub, smp-30, CG3760, Etl1, lncRNA:CR44556, qsm, TfIIB, P58IPK, CG4438,
Targ3, CG5116, lncRNA:CR45564, lncRNA:CR34046, snoRNA:Me28S-C2645c, CG42306, robo1, EMC2A, CG6479, Clc, lncRNA:CR46229, Argp, asRNA:CR45891, TTLL15, Cpsf6, Ripalpha, mxc, CG11050, wrm1, Syp, Atxn7, CG13627, Dek, asRNA:CR45895, side-IV,
Fancd2, lncRNA:CR46249, CG6583, Glos, CG34203, CG5707, Gabat, mRpL23, Sdc, qtc, JMJD7, ClC-c, nxf4, Arms, Wdr33, ksr, CG6983, snoRNA:229, cyst, Rbp1, zetaCOP, eIF1A, scramb1, gpp, Ssadh,
CG32452, lncRNA:CR44763, lncRNA:CR45700, Pus1, Pp2C1, Adar, CG6454, CG5068, lncRNA:CR44092, ttv, grp, CASK, CG42535, FBgn0265191, CR41440, comm, sel, CG10466, smid, iPLA2-VIA, Sam-S, tRNA:Ala-TGC-1-1, tRNA:Arg-ACG-1-3, Mpp6, rngo,
lncRNA:CR45725, CG6843, CG34183, GAPcenA, CG12171, CG45086, CG5674, NP15.6, Acn, PhKgamma, Pih1D1, prel, red, sced, Snap24, nol, CG33116, l(1)G0289, eIF2alpha, twr, Cyp301a1, Spc105R, CG12010, PKD, Glyp,
CG3655, Sema1a, CG6424, grh, Awh, Grp170, Arl1, CG7148, lncRNA:CR45962, lncRNA:CR13130, Su(dx), saturn, SLC5A11, CG8405, CG8611, Cda5, dgt1, Ccdc114, kkv, ArgRS, pb, L2HGDH, CG6695, rgr, CG14005,
tay, CG8306, RpS11, Flacc, geko, Poc1, mRpL22, stan, Drgx, SkpB, Klp67A, CG3356, CG5757, Atg3, CycC, Gycalpha99B, lncRNA:CR46102, CG10348, Cln7, soti, Rho1, CG3704, CG14795, CG7920, Tsp66E,
snu, Rsf1, CG7326, Ets21C, CG32832, Vamp7, CheA56a, Sbds, Gmppb, CG14186, Rpn6, Mfap1, CG43116, Cyp6a22, asRNA:CR46093, PolI, spi, inaE, HINT1, kermit, asRNA:CR33945, CG8578, COX8, Shrm, lncRNA:CR45354,
RpL13A, zpg, CG7071, Coa7, FBgn0260441, Rack1, Dbp80, lncRNA:CR43644, eIF3c, CG1888, sick, Alg10, IFT52, LSm7, Adhr, Sans, CG4686, CtsB, CG33474, l(3)07882, CG4975, Orc4, rost, Nprl3, RpLP0,
CG14561, CG10343, CG4502, CG13912, sncRNA:157, Fbl6, MrgBP, Dh44-R2, PAN3, lncRNA:CR45310, ppan, NtR, zfh1, Orc3, Evi5, Nasp, GramD1B, Zip89B, Sfxn1-3, l(1)G0469, l(2)k10201, cmet, CG6567, CG43149, mir-966,
Brf, gsb-n, CG6231, CG13085, Nse1, CG2082, CalpC, Hsp68, lncRNA:CR45455, lncRNA:CR43337, FBgn0004364, Tnks, CG13692, pcs, CG14879, CG31729, XNP, heix, mir-4974, COX7C, snoRNA:Psi28S-3405a, scaf6, tyf, MAN1, CG8314,
wrapper, CG30091, mthl5, tzn, CG11790, Hipk, Uhg3, Rnf11, FBgn0266526, Kdm2, mir-279, CG42245, AspRS-m, eIF3e, mfr, snoRNA:Psi28S-2648, Esyt2, lncRNA:CR44337, nes, p120ctn, rpk, mTTF, atms, CG10663, tRNA:Val-AAC-2-2,
RpS4, asRNA:CR45924, Rim2, Syn2, salr, lncRNA:CR45217, RpS30, Ehbp1, Chi, lncRNA:CR43899, aralar1, icln, CG34353, CtsL1, Egfr, pwn, pre-mod(mdg4)-W, PCNA, fal, CG10338, CG14777, Pglym78, Sgf29, nw, eEF5,
Klp10A, CG10126, Rm62, CG32369, Best2, Fit1, CG7953, CG7168, CG11563, CG32436, CG11498, Pepck2, ITP, ADD1, mRpS23, Prp4k, CG15141, CG7900, mir-967, CG34231, CG43732, Socs36E, CG14074, Stt3B, CG12863,
Atg6, HDAC6, CG6791, CG15445, CG1910, CG8908, CG42238, CG14502, FBgn0284250, RhoGEF2, mRpL4, LBR, RpL11, slx1, cbt, lncRNA:CR43493, CtsF, lncRNA:CR46098, CG7656, Tmem131, pre-mod(mdg4)-AE, blot, Faf2, FBgn0001974, lig,
Tim8, Dhpr, tRNA:Trp-CCA-2-4, Liprin-gamma, mir-994, Membrin, CG6126, Gyc76C, CG6409, CG31957, CG43861, B-H2, chinmo, CG13344, CG2938, CG4610, asRNA:CR46264, c(2)M, lncRNA:CR46015, CG13117, Clbn, CG6678, Vps60, CG11444, tRNA:Asp-GTC-2-1,
dgt3, CG5439, CR43240, AnxB11, CG30379, Dmtn, D12, AcCoAS, CG11398, Psf3, ND-PDSW, cher, CG4572, Ref2, CG11149, CG5886, Su(Tpl), Usp47, CG5808, CG12093, asRNA:CR46140, Plc21C, Roc1a, CG7296, tipE,
HmgD, otp, Scr, CG7133, RpS23, SCAP, CG4278, CG17734, Spn27A, Taf9, CG17486, bora, ND-SGDH, CG11964, Git, sds22, HGTX, CG18787, aPKC, orion, MFS10, CG14671, CG7739, Hsdl2, lncRNA:CR43717,
vnc, Acbp1, PGRP-LF, CG5262, CG42676, mmy, RpS28a, Prp19, Fkbp12, Rubicon, Moca-cyp, CG5715, Grip, CG8067, car, omd, CG13373, polybromo, TfIIFbeta, cola, CG7896, Raf, Tango5, asRNA:CR44293, HtrA2,
IP3K2, pre-mod(mdg4)-U, RpL18A, Sarm, mir-4968, unc-5, CG12075, tos, lncRNA:CR45566, Gdi, asRNA:CR44982, C1GalTA, CG1738, Meics, Nmnat, CG31751, CG15561, Spase12, CG17681, CG30467, Fatp1, lncRNA:CR44764, CG42587, Atg1, CG5196,
tRNA:Thr-TGT-2-3, CG34163, Gdh, CG15118, Dll, Meltrin, BOD1, CG8635, mago, sca, CG1695, asRNA:CR43833, CG15412, PNKP, CG7544, snoRNA:Me28S-A2113, MED14, CG13698, FBgn0025683, Patsas, sncRNA:204, lncRNA:CR43150, FBgn0261014, lncRNA:CR44034, cwo,
Or88a, tRNA:Ser-GCT-2-5, ovm, Hsp23, kek2, dgo, CG7943, Octbeta2R, ArgRS-m, MTA1-like, CG17574, Tbcd, lncRNA:CR45415, RfC38, Tango6, CG10527, Xrcc2, SdhB, snoRNA:Me28S-A774b, asRNA:CR46055, CG45218, ND-13A, Cbs, Hsp83, lncRNA:CR45474,
Spn55B, CG14545, rdx, CG9547, ds, Caper, SERCA, Gnpat, swif, lncRNA:CR43651, Rab1, sturkopf, fok, Tom, dgt2, asRNA:CR44429, Buffy, trbd, Apoltp, CG8468, CG4230, Pex19, ZnT63C, Ncc69, NaCP60E,
RhoGAP92B, Trpgamma, FBgn0038421, sas, spen, Mic26-27, Syx6, dsx, CG17233, CG12991, UQCR-Q, CG7394, fab1, lncRNA:CR45421, PNPase, CG44002, Naxe, rpr, asRNA:CR44019, Ten-m, tRNA:Ser-TGA-1-1, snoRNA:Or-aca2, CG15111, Acsx2, Tsp,
Nin, usp, CG10877, ab, RfC3, Gtpx, Marf1, OXA1L, CG33941, Cpr35B, sprt, CG11779, CG5835, sax, lncRNA:CR15061, e(r), Rcd2, puf, YL-1, PIG-B, Sox100B, bc10, SF2, otk2, barc,
CG14642, trc, CG7655, Fibp, CG8671, disco, Prp40, mir-9384, NK7.1, CG8281, CG3529, GstE12, m-cup, lncRNA:CR44766, mrn, Atg13, Tm1, CG7950, Pcyt1, CG2909, amrt, CG11151, Mmp2, snama, Hsc70-5,
CG7272, CG6006, lncRNA:CR45389, Polr1E, Mpc1, mir-982, tea, hyd, Madm, Kcmf1, CG34132, Xrp1, Ipp, asRNA:CR43891, chas, Srp72, RhoGAP15B, tpr, RpL23A, Ptpmeg2, CG13272, jp, trn, jvl, Sema2a,
eEF1delta, lncRNA:CR43995, sti, CG43335, Galt, CG11699, mir-8, CG12375, asRNA:CR44866, wmd, Tsp42Ef, tRNA:Ala-CGC-1-1, asRNA:CR45623, CG2818, scyl, CG4042, nahoda, asRNA:CR45135, asRNA:CR46067, Tbh, Gp210, Nsf2, Mst85C, Vrp1, CG3735,
Adf1, noc, CG9426, mthl1, lncRNA:CR44985, CG12535, B-H1, pll, CG6770, SMC5, lncRNA:CR45251, H, wrd, CG17249, CG1271, Sirup, CG7381, CG2875, Rab8, snoRNA:Psi18S-1275, CG8788, CG9302, ref(2)P, vls, Orc5,
kis, Helz, Egfrap, Prp39, CG11030, ND-B15, CG14252, ATPsynCF6, CG3594, kirre, mus304, CG14965, Gasp, CG44242, Idgf2, RFeSP, Atg18b, CG33932, Bin1, Tusp, CG15546, ZnT77C, Gk2, VhaM9.7-b, Top3beta,
Men, CG14450, Sec8, CG14662, frc, Kap3, St3, CG9330, Bre1, chm, DCAF12, Ppat-Dpck, Mps1, CG13088, goe, CG13380, CG5390, kri, B4, CG13073, lncRNA:CR45364, AQP, fln, Uros2, trbl,
Rlb1, DCP2, CG17124, CG14072, CG5697, aurB, CG12896, Gadd45, TrxT, CG3626, CG43658, par-1, Ero1L, CG31224, CG8353, CG8677, CG3500, CG3065, CG44286, PolH, CG6928, ergic53, trio, Crtc, CG45544,
lncRNA:CR32773, Tip60, E(spl)m7-HLH, TyrRS-m, Ptp10D, kek5, thoc7, Su(H), Lasp, Dyb, CG10164, Mtp, shtd, CG42240, Fib, CG3085, mbt, dl, CG32091, Prosbeta3, Pka-R2, Nelf-A, CG3764, CG3520, CG3777,
Pym, lncRNA:CR44498, CG4452, Mdh1, RpL36, Adgf-A2, elfless, CG6073, CG32576, Glut4EF, CG8043, CG2701, CG13501, spoon, UQCR-14, vn, Ube4A, gro, CG6106, bdwf, SMC1, RecQ5, Socs16D, CG6923, Lip4,
CG3223, nub, CG9643, CG4820, CG44325, dpr5, pim, Nrt, lectin-37Db, Coa8, hts, Smyd5, tRNA:Ser-GCT-2-4, nclb, egr, CG10949, CG11123, Atu, asRNA:CR44169, CG17544, Ac78C, lncRNA:CR44974, Trc8, Nlp, Paip2,
l(3)76BDm, dsh, cos, Leash, AlaRS, Gp93, Orp8, FucTD, Mrtf, puml, NetB, Usp32, CG4658, CG32679, Nup98-96, CG46308, bai, CG8475, Ypel, Desat1, CG5180, Acadvl, lncRNA:CR33963, ytr, Utx,
SelR, COX5B, mus312, CG1077, Npl4, CG34015, PheRS-m, rib, eag, CG6015, lncRNA:CR45568, Gint3, Rad60, HP5, CR40282, CG14641, Arpc1, CR45716, CG5846, Adsl, ValRS, CG6118, CG9691, toy, CG8180,
CG13955, Vsx2, g, AMPdeam, myd, lncRNA:CR45404, sala, sncRNA:254, Rcd-1, Plod, mRpL3, CG4766, scf, RpLP2, Jhbp4, Pdss2, Taldo, LPCAT, Actbeta, qless, CG10803, Sas-6, CG42502, mute, shv,
Bdp1, CG10864, RpS19b, app, Hrs, CG5805, Rgk1, Cip4, Syx1A, wun2, MYPT-75D, HnRNP-K, tRNA:Lys-CTT-1-2, Cpes, Prosalpha7, mt:ND4L, CG15247, lncRNA:CR33987, PolZ2, RnpS1, tinc, U2af38, Kif3C, CG9514, CG11986,
Amph, Prosalpha3, CG31705, Tcs1, CG12402, lncRNA:CR46095, Ctf4, CG5742, Trim9, nudE, Cap-H2, HisCl1, OstDelta, Tie, asRNA:CR45270, CG31710, CG32486, fabp, CG1172, enc, lncRNA:CR45661, TfIIS, PolG1, bif, Hr51,
CG6707, Nost, CG33463, Lsd-2, mRF1, CG13116, SC35, Prim2, Ciz1, Polr1A, ph-d, mus81, CG11601, SamDC, dup, hang, lncRNA:CR44904, emc, sqd, tRNA:Asn-GTT-1-6, CG10565, E(var)3-9, eIF2A, Uqcc1, Eglp4,
CG9662, CrebB, Gar1, hop, l(3)04053, Piezo, inc, CG14440, HSPC300, CG46311, LysP, MESK2, Snoo, CG13220, CG18278, CG6961, pasi1, px, Lrp4, asRNA:CR46145, brwl, CG2100, CG9166, CG3548, CG3770,
Adss, raptor, stl, Ufc1, Kmn2, arm, lncRNA:CR45269, scaRNA:MeU5-G38, CG1943, CG31998, tai, mir-2493, CG14339, hfw, tHMG1, CG14830, CG8478, E(bx), Adck5, FBgn0029082, heph, lncRNA:CR45939, Keap1, lncRNA:CR44805, Dbct,
Usp12-46, eas, CG42268, CG32318, CG13954, Rap2l, l(1)G0196, CG14073, Srx, BEAF-32, CG12268, Rbp6, CG44774, PAPLA1, Csk, sol, mus201, CR42490, betaTub56D, yps, CG30159, Gp150, CG3021, Ythdc1, sigmar,
CG1532, CG9121, Galk, park, wor, CG45088, lncRNA:CR30055, uif, CG13630, RpL30, InR, capt, ana3, CG12290, rtet, CG1146, CG3436, FBgn0032906, CG45207, CG8303, CG13926, Golgin97, CG7080, mtgo, mys,
Hsp67Ba, Nna1, CG15356, CG17019, Mapmodulin, CG11883, dod, neo, Jhbp2, Ptx1, betaCOP, Cht7, bug, CG3698, DPCoAC, Prosap, l(3)L1231, Naa40, CG13002, tRNA:Met-CAT-1-1, sli, mRpS30, CG6153, CG4101, Dref,
TRAM, dati, SCCRO4, Vha36-1, CG11367, Lnk, CG31176, Sema5c, mRpS7, Srp14, Dip-C, Asator, CG42809, Hacd1, Trp1, CG10211, HPS4, Kdm5, ssh, lncRNA:CR44127, CG8132, CG4942, CG12702, CG6051, CG5004,
SsRbeta, btsz, Rsbp15, if, CG2004, CG6398, AdipoR, CG14406, CG10431, ifc, mRpL2, CG43293, Surf6, scaRNA:PsiU5-44, Diap1, pie, CG14903, CG12237, lolal, CG2811, Diedel, FASN1, CG13631, Hrd3, CG44249,
CG1299, CG14154, Slik, Df31, CG9281, PGRP-LA, lncRNA:CR43686, jdp, snoRNA:hts-a, ND-51, lncRNA:CR45582, lncRNA:CR45937, l(2)gl, nocte, Tre1, CG14757, Rabex-5, CG3702, CG9921, CG8172, lncRNA:CR44531, CG32767, CG11426, CG8399, mahj,
CG5986, Ptip, SCCRO3, C3G, tw, asRNA:CR46038, snoRNA:Or-aca5, Ptp61F, ocm, CG7579, CDK2AP1, Con, Hsp67Bc, Inx2, Rac2, CtsL4, snoRNA:Psi28S-2626, dlt, Cad86C, poe, Patr-1, CG11141, Sec13, Septin1, Dtg,
pyx, CysRS, RpL4, Tango10, lbl, foxo, gcl, Sp1, tRNA:Ile-TAT-1-1, CG2656, Polr1C, TfAP-2, Pp1alpha-96A, Dcp-1, CG3368, gem, CG9393, Dic1, CG8950, SMC6, CG43062, Myc, tna, CG11357, CG46309,
CG10283, CG6293, trr, Pten, tank, Dhc64C, CR43142, hep, CG11617, Tbc1d22, sotv, fand, CG1074, CG3635, Mettl5, CG31041, slim, CG10209, neur, CG11247, Ptp52F, lncRNA:CR45754, asRNA:CR44653, Dlg5, CG31808,
Mco4, CG8036, gb, lncRNA:CR45640, AP-1mu, Mob4, CG14562, FBgn0264816, GABA-B-R3, CG31064, RpS17, CG6276, CG11333, ScsbetaA, DEF8, svp, CSN6, FBgn0014002, baz, E(spl)mbeta-HLH, HisRS, CG10802, CG8155, CG3165, lncRNA:CR45998,
CG7985, Mrp4, CG5290, asRNA:CR31845, lncRNA:CR44991, Gga, Tnpo, Sumo, lncRNA:CR44299, Pcf11, CG12929, CG9095, E(Pc), ND-B17, rdgBbeta, pyr, Timp, CG4627, Nup133, Srrm1, CG4497, hppy, Nepl16, VhaSFD, CG15120,
CG10462, CG17776, Indy, CG8173, pros, Usp1, CG15784, lncRNA:CR43126, fs(1)Yb, achi, Tbc1d8-9, fkh, magu, CG42663, S6KL, CG30020, primo-1, Ir68a, woc, Tob, FBgn0001981, Rpn11, CG11170, toe, Myt1,
Dip-B, snoRNA:Psi28S-3308, snoRNA:U3:54Ab, ana2, Asx, COX7A, tRNA:Arg-ACG-1-4, bsf, CG6656, Cyfip, RpL15, CD98hc, obst-A, CG44194, Kap-alpha3, Rich, Cda4, MFS15, Lam, pxb, mud, ctp, CG10383, cdi, lute,
Cul4, Spred, kairos, ReepB, CG12301, ATPsynC, mrj, FBgn0052226, CG3511, porin, CG14752, Aprt, vib, CG30015, CG32407, asRNA:CR46104, unpg, scny, CG30414, sncRNA:CR43603, Stam, pix, Est-Q, FBgn0267727, Ppn,
Pdhb, CG33939, Pka-C3, asRNA:CR44370, CG7166, NKAIN, x16, lncRNA:CR45522, CG9674, CG4968, CG15930, asRNA:CR45889, UQCR-C1, CG33640, RpS26, CG18213, UbcE2M, cort, armi, Zw, RpS24, CG7675, CG44000, Rab11, ebi,
Ipk1, lncRNA:CR44759, asRNA:CR45929, lncRNA:CR44511, kdn, Su(fu), CG43229, wit, Vap33, Polr1D, Tmem43, GstD9, Atet, qkr58E-3, Zmynd10, CG10340, cl, Nuak, lncRNA:CR44605, Drice, fax, Hrb87F, Mul1, Uhg4, Ire1,
LRR, Vps28, Dark, CG5973, rush, wdn, FBgn0259822, r2d2, oc, brk, Sec31, CG10631, SCaMC, Pino, THADA, Cpr50Cb, NKCC, CG12818, Adk2, aux, mura, CG18011, CG9416, lncRNA:CR44786, CG13605,
RhoGAP18B, CG1750, CG42372, sra, mir-2501, CCHa1-R, Rpt1, CG42380, prage, sky, Appl, Dsp1, CG14567, Zaf1, caps, glob1, eIF4G2, sni, Bacc, Syb, Tollo, CG15465, fliI, lncRNA:CR42755, Ercc1,
fru, CG7044, CG12708, Pc, RhoGEF64C, CG31075, faf, CG32176, Hpf1, fs(1)N, CG13484, CG31457, lncRNA:CR43882, CG18661, LeuRS-m, CG8003, DCTN5-p25, CG11523, CG7506, Ctr9, Nph, CG5885, pkaap, asRNA:CR44375, CG17648,
CG7997, Pgant2, lncRNA:Hsromega, FBgn0259704, Pdp1, GstE1, CG8620, sdt, CaBP1, Fmr1, CG6761, Hmt-1, dmpd, Rcc1, CG42331, Rme-8, Sox14, Unc50, lncRNA:CR44868, CG1354, FBgn0086082, CG12384, blow, prd1, AGBE,
CG13185, dsd, CG17597, mew, CG17202, Zip88E, tj, CG3358, Inx3, Strica, daed, CG11788, snRNA:U4:39B, Tl, lncRNA:CR43988, timeout, CG17002, SMSr, CG11200, Setx, Hem, Mccc1, CR10102, PGRP-LD, Ir75a,
Hmgcr, CG12099, Poxm, CG33095, ro, lncRNA:CR44274, GNBP3, CG34376, CG17211, Aps, lncRNA:CR45424, mir-4978, Grasp65, Ddr, E(spl)mdelta-HLH, Hs2st, CG13751, Alg11, MED8, Ube4B, CG4537, lncRNA:CR46009, Trmt112, Cka, FBgn0058178,
Pngl, stmA, PLCXD, COX7AL2, TrpRS, jbug, und, mRpS16, mir-282, l(3)mbt, lncRNA:CR44842, Eip75B, CR42546, Eno, Nedd8, Manf, dlp, TTLL4B, ND-B22, CG18048, Rab7, CG11970, fws, Ip259, Alg2,
ACXD, alpha-Man-Ib, CG4914, Trf4-1, grnd, ND-13B, Dd, Ank2, ogre, mor, CG5033, Nop56, l(2)k14505, CG14478, CG1236, wake, CG31140, frtz, wds, BBIP1, CG5913, Boh2, stet, Su(var)3-3, CG3386,
drn, lncRNA:CR44993, CG17110, lncRNA:CR46336, Nup154, sr, Septin2, CG1671, mir-3645, lncRNA:CR46499, CG7565, hh, CG43078, Kr-h1, pnt, CG2162, eIF4E1, CG7215, CG7987, Dredd, Aplip1, Map60, lncRNA:CR43857, eIF3f1, CG7220,
eIF4EHP, imd, lncRNA:CR44339, bsk, CG16956, IKKepsilon, lncRNA:CR44867, Pex11c, CG33493, GstS1, Nmdar1, CG33158, HUWE1, CG16974, Atx2, GEFmeso, pita, CG14104, PRAS40, SNRPG, ATPsynG, PGRP-LB, Ubc4, Mnt, CG5131,
betaGlu, CG2224, CR33294, angel, Ir60b, CG34126, CG1737, miple2, lncRNA:CR43459, bbx, CG9586, CG31955, blw, REPTOR, gsb, CG5466, CG10702, RtcB, CG6833, RhoL, Idh3b, myo, rswl, Hs6st, CG31495,
CG17385, lncRNA:CR43918, sns, Nnp-1, Rilpl, CG6962, Mkp3, asRNA:CR45925, Prestin, asRNA:CR43243, CG9003, spn-A, CG14721, ras, CG12909, CG42340, CG31559, Tango11, Smr, pyd, Cenp-C, CG14435, RpLP0-like, CG3402, Gem2,
CG3817, alpha4GT1, Fim, ND-AGGG, scaRNA:MeU2-48, mir-303, Sply, Nf-YA, CG8230, CG7627, Gsc, CG2006, CG15404, CG17672, Eip93F, Art1, RhoGEF4, Reph, CG6191, Syt14, form3, CG11438, CG4596, Hmgs, MED4,
CG31743, CG6357, asRNA:CR45108, Ets98B, CG14036, lncRNA:CR45054, fwe, flap, CG13398, CG9922, CG4080, Zdhhc8, lncRNA:CR45609, Debcl, a, CG4972, Lztr1, CG9577, vig2, asRNA:CR45873, MED6, CG10418, Mes2, Atpalpha, CrebA,
Vha55, Fatp2, Dgk, asRNA:CR44390, CG9008, pippin, hry, NLaz, Nacalpha, lncRNA:CR44513, CG12880, snoRNA:Me28S-C2645b, gkt, NetA, CG13339, CG8414, Invadolysin, lncRNA:CR45148, lncRNA:CR44335, Sos, Wsck, Dp, be, tal-3A, Pfdn1,
CG18170, CG15638, snoRNA:U49:66Da, Claspin, Moe, Nct, pk, Gr5a, Tpst, asRNA:CR45341, wde, asRNA:CR45175, TppII, htk, elm, mir-9375, lectin-37Da, CG31279, CG42342, CG12316, Pepck1, CG31098, CG9776, PI31, SkpA,
Oatp74D, Ant2, asf1, Rint1, Cul5, ana, CG3651, CG42718, CG10435, f, dx, snoRNA:Psi28S-1180, CG5199, Sara, gzl, lncRNA:CR44440, gish, ari-1, CG8745, mir-984, Hr38, RpL7-like, Akap200, dyl, CG18549,
FBgn0031629, Phs, mRpS29, CG8841, btd, ERR, mthl14, RpL26, nod, pre-mod(mdg4)-E, CG3349, Dp1, CG10433, lncRNA:CR46031, exex, ThrRS, CG9257, ct, CG11723, promL, CG1317, lncRNA:CR45993, CG6664, hng2, CG6937,
Vha14-1, fng, Nf-YC, Tsf2, Vha26, Tbp, Ntf-2, Rab21, tRNA:Leu-CAG-1-4, FeCH, trol, Pep, CG11122, Phf7, mAcon1, CG8568, CG30089, CG18301, dysf, CG5087, Pex1, unc-104, CG33155, CG7914, Rrp45,
CG1628, SmE, Rop, CG42496, gw, CG3740, Elp5, CG5500, zfh2, CG14312, Rca1, Abl, Rab40, bsd, tRNA:Val-TAC-1-1, okr, lncRNA:CR44679, Pburs, lncRNA:CR44945, CG6847, pre-mod(mdg4)-AB, CG42784, CG18428, slp2, CG32181,
CG42272, CG16888, uzip, Apc, IntS12, snoRNA:Me28S-C2645a, Rrp40, MFS9, RpL13, elav, stg, CG7564, mms4, fs(1)h, gek, ND-23, TTLL12, CR14117, CG8613, p24-1, Tudor-SN, Saf-B, CRAT, Rnf146, Spt7,
CG1824, kuk, lncRNA:CR44032, PlexB, JMJD6, Rph, unc-119, CG10237, ss, CG32700, LRP1, Alh, fd96Ca, lncRNA:CR44552, sv, Flad1, CG17754, Dpit47, Reg-5, Pex10, Syx13, Zn72D, tRNA:Lys-CTT-1-11, CG2887, CG8441,
trsn, CG5646, Ogg1, CG5532, NAT1, CG6470, pdm2, Mocs2B, lncRNA:CR44103, Obp99b, asRNA:CR45868, CG8740, z, PpD3, Uba2, l(2)k09022, TAF1B, CG12974, lncRNA:CR45618, Ir85a, CG32512, olf186-M, CG8642, CR33283, pre-mod(mdg4)-C,
Cirl, Baldspot, Fas2, Arp3, CR41379, CG7110, Blimp-1, dpp, asRNA:CR45396, stv, Hr39, pAbp, Rab3GAP1, CG31869, lncRNA:CR45411, rdgB, Mgat4a, CG32425, milt, FER, GlcAT-S, ple, snoRNA:Psi18S-176, Osi14, S,
AANATL5, SH3PX1, Hsp60A, Tgt, CBP, Chchd3, Rgl, Mpv17, CG11629, Traf4, asRNA:CR43470, CG9588, CG12379, Cortactin, for, modSP, Csl4, ALiX, Eip78C, mip120, lncRNA:CR44740, CG3376, Rab14, TwdlE, CG2712,
lncRNA:CR44918, Prp31, LysB, CG11882, rols, Nmt, lncRNA:marge, cpa, Plp, CG10874, CG33672, CG11109, eg, RabX1, Sik3, lncRNA:CR44146, vlc, ck, lncRNA:CR45820, CG32812, eEF1gamma, Pbgs, Naa60, tef, CG15908,
RhoGAP19D, E(spl)m2-BFM, CG9967, IntS8, Snx3, pbl, U4-U6-60K, CG42637, lncRNA:CR44999, pigeon, CG43725, Charon, Ddx1, CG15365, Chrac-16, CG9427, apt, CG42694, twz, Lpin, CG8034, ko, CG9932, mRpL17, Wdfy2,
Usp15-31, INPP5E, Fpps, CG1998, CG4360, CG9410, CheB42c, CG16868, Ncoa6, kipf, Spt-I, Vha13, l(2)k01209, Vang, NdufV3, CG6040, lncRNA:CR44749, CG31688, eIF3i, CG11771, lncRNA:CR45793, PsGEF, Rtnl1, qkr58E-1, E5,
asRNA:CR43898, rho, nop5, CG32647, CG1105, CG10444, Fer2LCH, NiPp1, Br140, lncRNA:CR45298, CG42524, RagC-D, Map205, CG8360, eIF3d1, CG32066, CG16812, snoRNA:Psi28S-2996, lncRNA:CR44363, Glys, snoRNA:Psi18S-301, CG3862, MEP-1, CG7881, Tak1,
CalpA, Dpy-30L1, lncRNA:CR46257, CG9444, IntS14, feo, CG3894, Syx17, fw, sncRNA:641, CG13994, CG42518, opa, CG43739, Su(Ste):CR42430, Lnpk, CG41128, CR15821, Rap1, CG5787, obst-B, CG9304, CG32110, Pur-alpha, Arglu1,
Cmpk, Cdk4, CG8668, RhoGAP71E, Ppcdc, Hayan, CG5273, Scsalpha2, CG3420, CG10365, NANS, eIF2Bbeta, robo2, Dhdds, CG3309, CG10055, Agps, CG3091, Ac13E, Wdr37, CG7702, Sas10, Ugalt, sgg, ced-6,
retn, H15, lncRNA:CR44078, rux, CG9467, lncRNA:CR45438, CG31636, MFS16, lncRNA:CR44444, ERp44, X11L, Dbp73D, Vsx1, Tsp86D, asRNA:CR42254, Sras, CG6287, CG32344, Pp2A-29B, lncRNA:CR43144, Mtmr6, Dif, crp, CG5569, CG32147,
CG43742, cin, CG1578, tsh, bol, RpL40, CG43779, tRNA:Ser-CGA-1-4, solo, Mlc-c, CG17977, mRpL33, AP-1sigma, Tango2, Hr3, HmgZ, Pof, sp3, pdgy, CG2765, mir-34, lncRNA:CR46198, lncRNA:CR44218, Kpc2, CG8726,
PAN2, asRNA:CR43481, SrpRalpha, Vha100-2, Taf7, Nrg, lncRNA:CR45212, GatB, fy, B52, CG5355, CG1677, RhoGAP93B, Mcm5, Sdr, vir, CG8001, PolA1, moody, yem, lmgB, Ccdc85, msl-2, Nadk1a, Brca2,
CG43333, Mcm10, asRNA:CR44160, Cad99C, MBD-R2, hpo, RhoGAP54D, Optix, colt, Ho, CG9743, lncRNA:CR43130, lncRNA:CR46057, CG2126, AP-2alpha, mnd, CG42381, snoRNA:Psi28S-2949, bcn92, Axud1, Ranbp21, jumu, CG10445, tRNA:Asp-GTC-1-5, BCAS2,
CG7492, P32, mRpL53, yuri, CG7694, lncRNA:CR44895, Polr2A, lncRNA:CR45187, Vps16A, dj-1beta, lncRNA:CR43685, lncRNA:CR44206, CG12769, CG2225, rdgA, Prosalpha4, eIF3j, Cdc7, Droj2, janA, asRNA:CR45281, Rfx, Rcd1, CG16903, ash1,
Lar, Ntf-2r, CG12025, CstF64, sano, lncRNA:CR44589, Rpi, Usp20-33, nAChRbeta3, CG6788, Ubi-p63E, CG13001, dlg1, CG4338, Su(var)2-HP2, Pgant4, tRNA:Arg-ACG-1-10, CG9896, tnc, tRNA:Ser-AGA-2-2, CG7137, shop, Aptx, galla-1, Os-C,
CG13807, SmD3, RpS21, Psf2, Cdc5, Naus, CG1637, Ae2, fd96Cb, CDase, CG4612, Rad23, snRNA:U5:35D, Snx17, CG12107, CG9590, lncRNA:CR44596, Elp1, Ent2, sut1, kn, Sec15, CG34409, CG5339, Gale,
Prosbeta2R2, CG5098, Fkbp59, RalGPS, COX7B, Vps45, lap, Mdr49, sw, CG33695, klu, Naglu, eIF3b, CG34012, CG12182, CG17816, lncRNA:CR43258, stc, Echs1, NC2alpha, lncRNA:CR46110, RpL31, asRNA:CR46082, Pvf2, EMC1,
CAH3, fra, CG10428, Aldh, ReepA, mRpS21, Caf1-55, Spp, tld, Wdr24, a6, Arts, CG8460, CG9626, CG10731, Ets97D, Doa, Veneno, CG6310, EloB, jar, Rab23, bou, lqfR, Ge-1
